# GGAAUGU

Organism: Homo sapiens
Source: miEAA, miRBase Seed family mature

microRNAs (3):
hsa-miR-206, hsa-miR-1-3p, hsa-miR-613
